Disease: multiple synostoses syndrome
Species: Homo sapiens
Database: GenCC gene-disease validity submissions
Identifier: MONDO:0017923

Genes (4):
- FGF9 (fibroblast growth factor 9): definitive (autosomal dominant, ClinGen) PMID:11165488 PMID:19219044; supportive (autosomal dominant, Orphanet) PMID:19589401
- GDF5 (growth differentiation factor 5): supportive (autosomal dominant, Orphanet) PMID:16532400
- GDF6 (growth differentiation factor 6): supportive (autosomal dominant, Orphanet) PMID:29130651
- NOG (noggin): supportive (autosomal dominant, Orphanet) PMID:20503332 PMID:25241334
